Organism: Candida parapsilosis CDC317
Source: Gene Ontology annotations
Aspect: cellular component
Evidence codes: IEA electronic annotation

Genes annotated directly (1):
- CPAR2_209900 (SUMO ligase): located in, IEA

GO term: synaptonemal complex
A proteinaceous scaffold found between homologous chromosomes during meiosis. It consists of 2 lateral elements and a central element, all running parallel to each other. Transverse filaments connect the lateral elements to the central element.
Identifier: GO:0000795
Parent terms: is a synaptonemal structure
